Organism: Homo sapiens
Source: Harmonizome dataset GO Biological Process Annotations 2025
Set type: biological process
Association: gene-biological process associations from curated gene annotations
Measurement: association by literature curation

Genes (14):
F2R, AVPR2, ADRA1D, OXTR, FGG, AVPR1A, TBXA2R, FGA, SMTNL1, CAV1, TRPM4, ADRA1A, AVPR1B, FGB

Set: positive regulation of vasoconstriction
Any process that activates or increases the frequency, rate or extent of vasoconstriction. (Gene Ontology, GO_0045907)
Link: http://amigo.geneontology.org/amigo/term/GO:0045907
